# TG(18:0/20:4(8Z,11Z,14Z,17Z)/24:1(15Z))

Organism: Homo sapiens
Source: Harmonizome dataset HMDB Metabolites of Enzymes
Set type: metabolite
Association: protein-metabolite associations by manual literature curation
Measurement: association by literature curation

Genes (34):
- MOGAT1 (monoacylglycerol O-acyltransferase 1)
- CPT1A (carnitine palmitoyltransferase 1A)
- SLC27A1 (solute carrier family 27 member 1)
- APOB (apolipoprotein B)
- MOGAT3 (monoacylglycerol O-acyltransferase 3)
- PNLIPRP1 (pancreatic lipase related protein 1)
- LIPG (lipase G, endothelial type)
- PNPLA3 (patatin like domain 3, 1-acylglycerol-3-phosphate O-acyltransferase)
- MOGAT2 (monoacylglycerol O-acyltransferase 2)
- APOA5 (apolipoprotein A5)
- CPT2 (carnitine palmitoyltransferase 2)
- CPT1B (carnitine palmitoyltransferase 1B)
- CD36 (CD36 molecule (CD36 blood group))
- PNLIPRP2 (pancreatic lipase related protein 2 (gene/pseudogene))
- DGAT2 (diacylglycerol O-acyltransferase 2)
- MTTP (microsomal triglyceride transfer protein)
- CEL (carboxyl ester lipase)
- APOC3 (apolipoprotein C3)
- APOE (apolipoprotein E)
- LIPF (lipase F, gastric type)
- DGAT1 (diacylglycerol O-acyltransferase 1)
- PNLIP (pancreatic lipase)
- LIPA (lipase A, lysosomal acid type)
- APOA4 (apolipoprotein A4)
- CES1 (carboxylesterase 1)
- CETP (cholesteryl ester transfer protein)
- LPL (lipoprotein lipase)
- MGLL (monoglyceride lipase)
- PNPLA4 (patatin like domain 4, phospholipase and triacylglycerol lipase)
- LIPE (lipase E, hormone sensitive type)
- LIPC (lipase C, hepatic type)
- P4HB (prolyl 4-hydroxylase subunit beta)
- APOA1 (apolipoprotein A1)
- PLB1 (phospholipase B1)

Link: http://www.hmdb.ca/metabolites/HMDB45354
